Disease: hearing loss, autosomal dominant 88
Species: Homo sapiens
Database: GenCC gene-disease validity submissions
Identifier: MONDO:0859527

Genes (1):
- EPHA10 (EPH receptor A10): limited (autosomal dominant, Ambry Genetics); limited (unknown, Labcorp Genetics (formerly Invitae)) PMID:21651318 PMID:36048850
